translation initiation factor activity
Dictyostelium discoideum, Gene Ontology annotations

Functions in the initiation of ribosome-mediated translation of mRNA into a polypeptide.

Identifier: GO:0003743
Parent terms: is a translation factor activity
Aspect: molecular function
Evidence codes: IBA biological aspect of ancestor; IEA electronic annotation; ISS sequence or structural similarity

Genes annotated directly (14):
- DDB_G0271910 (hypothetical protein): enables, IBA
- eIF2a (eukaryotic translation initiation factor 2A): enables, IEA; ISS; IBA
- eIF2b1 (translation initiation factor eIF-2B alpha subunit): contributes to, ISS; IBA
- eIF2b2 (translation initiation factor eIF-2B beta subunit): enables, IBA; IEA; ISS PMID:12697064
- eIF2b3 (bacterial transferase hexapeptide repeat-containing protein): enables, IBA
- eIF2b4 (eIF2B GDP-GTP exchange factor): enables, ISS; IBA
- eIF2b5 (bacterial transferase hexapeptide repeat-containing protein): enables, IBA; IEA
- eif2G (translation initiation factor 2 gamma): enables, IBA
- eIF2s2 (eIF-3 beta): enables, IEA; ISS; IBA
- eif3d (eIF-3 zeta): contributes to, IBA | enables, IEA; ISS
- eIF3s8 (eIF-3 p110): contributes to, IBA | enables, IEA; ISS
- eIF3s9 (RNA recognition motif-containing protein RRM): contributes to, IBA | enables, IEA; ISS
- eIF4g (eukaryotic translation initiation factor 4 gamma): enables, ISS; IBA
- eIF5b (eukaryotic translation initiation factor 5B): enables, ISS; IBA

Genes annotated directly: enables, IEA; IBA (16):
eIF3s2 DDB_G0280801 DDB_G0275751 eIF2s1 DDB_G0291820 DDB_G0281979 eIF5 DDB_G0287639 eIF1 eIF3s4 eIF4e DDB_G0284841 eIF4e3 eIF1a DDB_G0288477 DDB_G0270910

Genes annotated directly: contributes to, IBA | enables, IEA (7):
DDB_G0287005, eIF3s10, eIF3s12, eIF3s3, eIF3s5, eIF3s6, eIF3s6ip

Genes annotated directly: enables, IEA (5):
- DDB_G0284899 (hypothetical protein)
- eIF3s1 (eIF-3 alpha)
- DDB_G0292138 (hypothetical protein)
- denr (density-regulated protein)
- eIF6 (eukaryotic translation initiation factor 6)
